# insulin receptor activity

Organism: Drosophila melanogaster
Source: Gene Ontology annotations
Aspect: molecular function
Evidence codes: IBA biological aspect of ancestor; IDA direct assay; IMP mutant phenotype

Combining with insulin receptor ligand and transmitting the signal across the plasma membrane to initiate a change in cell activity.

Genes annotated directly (1):
- InR (Insulin-like receptor): enables, IMP PMID:12702880; IDA (has input Ilp2; part of insulin receptor signaling pathway) PMID:29491510; IDA PMID:3014506; IDA (part of insulin receptor signaling pathway) PMID:3934169; 2 more

Identifier: GO:0005009
Synonyms: insulin-activated receptor activity
Parent terms: is a transmembrane receptor protein tyrosine kinase activity; is a protein-hormone receptor activity
